Organism: Pseudomonas aeruginosa PAO1
Source: Gene Ontology annotations
Aspect: molecular function
Evidence codes: IBA biological aspect of ancestor

Genes annotated directly (2):
- PA0224 (class II aldolase/adducin domain-containing protein): enables, IBA
- PA3430 (aldolase): enables, IBA

GO term: actin filament binding
Binding to an actin filament, also known as F-actin, a helical filamentous polymer of globular G-actin subunits.
Identifier: GO:0051015
Synonyms: F-actin binding
Parent terms: is a actin binding; is a protein-containing complex binding
